Curated Gene Ontology annotations of one organism
Evidence codes: IDA direct assay

L-dopa catabolic process (biological process, GO:0120575)
- dadH (Dopamine dehydroxylase): involved in, IDA PMID:31196984

Organism: Eggerthella lenta
